Hamartomatous polyposis
Homo sapiens, DisGeNET, all sources

UMLS: C3272802
Class: Disease or Syndrome

Score 0.3 or more (1):
SMAD9

Score 0.1 to 0.3 (12):
- STK11 (serine/threonine kinase 11)
- PTEN (phosphatase and tensin homolog)
- BMPR1A (bone morphogenetic protein receptor type 1A)
- AKT1 (AKT serine/threonine kinase 1)
- COMP (cartilage oligomeric matrix protein)
- SMAD4 (SMAD family member 4)
- PIK3CA (phosphatidylinositol-4,5-bisphosphate 3-kinase catalytic subunit alpha)
- SDHB (succinate dehydrogenase complex iron sulfur subunit B)
- SDHC (succinate dehydrogenase complex subunit C)
- SDHD (succinate dehydrogenase complex subunit D)
- SEC23B (SEC23 homolog B, COPII component)
- KLLN (killin, p53 regulated DNA replication inhibitor)

Score below 0.1, mostly text-mined (10):
PTGS2, APC, MSH3, CDX2, CTNNB1, FOXO3, MT-CO2, TP53, LYPD1, MTCO2P12
